Organism: Caenorhabditis elegans
Source: Gene Ontology annotations
Aspect: biological process
Evidence codes: IMP mutant phenotype

Genes annotated directly (2):
- dkf-1 (Serine/threonine-protein kinase dkf-1): involved in, IMP PMID:27184844
- plc-1 (1-phosphatidylinositol 4,5-bisphosphate phosphodiesterase epsilon-1;Phosphoinositide phospholipase C): involved in, IMP PMID:27184844

Further genes annotated to more specific terms (2):
- tomm-70 (Mitochondrial import receptor subunit tomm-70)
- Y17G9B.5 (Evolutionarily conserved signaling intermediate in Toll pathway, mitochondrial)

GO term: activation of immune response
Any process that initiates an immune response.
Identifier: GO:0002253
Parent terms: is a immune system process; is a positive regulation of immune response
Child terms with annotated genes: activation of innate immune response (2); immune response-activating signaling pathway (1)
